Relations of Homo sapiens FFAR4 in MSigDB transcription factor motif sets, through Pathway Commons

FFAR4 has its expression controlled by ELF1; ETS1; ETV4; GABPA; GABPB2; GTF2A1; GTF2A2; MAZ; NR1H4.